Gene set: NPM1
Species: Homo sapiens
Database: Enrichr library huMAP
Set type: proteins that physically interact with the named protein or belong to its complex
Resource: http://proteincomplexes.org/

Genes (58):
RPS8, NAP1L1, RPS9, RPS5, NSUN2, RPL22, H2BC5, RPL14, MPG, RPL7, HNRNPU, RPS27, RPP25L, RPL11, RPS15, RPS3, ZNF622, RPL13, H2AZ2, G3BP1, RPS15A, RPSA, FBL, RRBP1, DDX47,
RPL35A, RPL30, RPL3, RPS25, RPL10A, USP10, TSR1, RPS20, RPLP0, SCAF1, RPL12, LARP4B, RPL23A, RPL10, PDCD11, NPM3, RPL37, RPS3A, RPS14, MUS81, EMG1, MTPAP, RPS21, TEX10, RPL6,
RPS4X, H1-5, RPL27, SND1, RPL21, RPS17, RPL3L, RPL27A
